Nuclear rnase p complex (RNASEP-N)
Drosophila melanogaster, FlyBase gene groups

Identifier: FBgg0001675
Parent terms: subgroup of Rnase p complexes (RNASEP)

Members (10):
Pop1, Pop4, Pop5, RNaseP:RNA, Rpp14a, Rpp14b, Rpp20, Rpp21, Rpp25, Rpp30
